Disease: Familial Cirrhosis
Species: Rattus norvegicus
Database: Rat Genome Database disease ontology annotations
Identifier: DOID:9007543
Parent terms: is a liver cirrhosis; is a genetic disease
Evidence codes: ISO sequence orthology

Genes annotated directly (1):
- Krt18 (keratin 18): ISO from CTD; ISO from ClinVar PMID:25741868 | susceptibility, ISO from OMIM
